Arp2/3 complex binding
Schizosaccharomyces pombe, Gene Ontology annotations

Binding to an Arp2/3 complex, a protein complex that contains two actin-related proteins, Arp2 and Arp3, and five novel proteins (ARPC1-5).

Identifier: GO:0071933
Parent terms: is a protein-containing complex binding
Aspect: molecular function
Evidence codes: IBA biological aspect of ancestor; IDA direct assay; IEA electronic annotation

Genes annotated directly (4):
- wsp1 (actin assembly factor): enables, IDA PMID:16087707; IDA PMID:18165685; IDA PMID:21676862; IEA
- gmf1 (actin regulatory protein gmf1): enables, IDA (part of actin filament debranching) PMID:20517925; IEA; IBA
- dip1 (endocytosis protein Dip1): enables, IDA PMID:30471998; IBA
- myo1 (myosin I myo1): enables, IDA PMID:16087707
